abnormal action potential
Mus musculus, Mouse Genome Informatics, Mammalian Phenotype annotations of single-gene genotypes

change in the electric response of a nerve or other excitable tissue to its stimulation

Identifier: MP:0005402
Parent terms: is a abnormal nervous system electrophysiology
Child terms with annotated genes: impaired ability to fire action potentials (13); abnormal cochlear nerve compound action potential (26)

Genes whose perturbation gives this phenotype (104):
- Als2 (alsin Rho guanine nucleotide exchange factor): Als2<tm1Jei>/Als2<tm1Jei> PMID:16321985
- Atp1a2 (ATPase, Na+/K+ transporting, alpha 2 polypeptide): Atp1a2<tm2Kwk>/Atp1a2<tm2Kwk> PMID:15564586
- Atp1a3 (ATPase, Na+/K+ transporting, alpha 3 polypeptide): Atp1a3<tm1.1Tmklh>/Atp1a3<+> PMID:27549929
- Baiap3 (BAI1-associated protein 3): Baiap3<tm1Smwk>/Baiap3<tm1Smwk> PMID:23698091
- Cacna1a (calcium channel, voltage-dependent, P/Q type, alpha 1A subunit): Cacna1a<tg-la>/Cacna1a<tg-la> PMID:11718712; Cacna1a<tm1Lory>/Cacna1a<+> PMID:28688851
- Cacna1d (calcium channel, voltage-dependent, L type, alpha 1D subunit): Cacna1d<tm1Jst>/Cacna1d<tm1Jst> PMID:26831068
- Cacna1g (calcium channel, voltage-dependent, T type, alpha 1G subunit): Cacna1g<tm1Hssh>/Cacna1g<tm1Hssh> PMID:11498049; Cacna1g<tm1.1Stl>/Cacna1g<tm1.1Stl> PMID:15677322
- Cacna1i (calcium channel, voltage-dependent, alpha 1I subunit): Cacna1i<em1Jqp>/Cacna1i<em1Jqp> PMID:32066662; Cacna1i<em2Jqp>/Cacna1i<em2Jqp> PMID:32066662
- Ccl2 (C-C motif chemokine ligand 2): Ccl2<tm1Rol>/Ccl2<tm1Rol> PMID:35775484
- Ccr10 (C-C motif chemokine receptor 10): Ccr10/Cntnap1<tm1Bhat>/Ccr10/Cntnap1<tm1Bhat> PMID:11395000
- Cd86 (CD86 antigen): Cd86<tm1Shr>/Cd86<tm1Shr> PMID:11535635
- Cdr1os (cerebellar degeneration related antigen 1, opposite strand): Cdr1os<em1Nikr>/Y PMID:28798046
- Cfap276 (cilia and flagella associated protein 276): Cfap276<em1Fuxi>/Cfap276<+> PMID:31199454; Cfap276<em2.1Fuxi>/Cfap276<+> PMID:32592472; Cfap276<em2.1Fuxi>/Cfap276<em2.1Fuxi> PMID:32592472
- Chrna3 (cholinergic receptor, nicotinic, alpha polypeptide 3): Chrna3<tm1.1Hwrt>/Chrna3<tm1.1Hwrt> PMID:20128845
- Cngb1 (cyclic nucleotide gated channel beta 1): Cngb1<tm1Hazh>/Cngb1<tm1Hazh> PMID:18466748
- Cntnap1 (contactin associated protein-like 1): Ccr10/Cntnap1<tm1Bhat>/Ccr10/Cntnap1<tm1Bhat> PMID:11395000; Cntnap1<tm1Bhat>/Cntnap1<tm1Bhat> PMID:16551741
- Dnm2 (dynamin 2): Dnm2<tm2.1Ics>/Dnm2<+> PMID:32129442
- Dync1li1 (dynein cytoplasmic 1 light intermediate chain 1): Dync1li1<m1Emcf>/Dync1li1<m1Emcf> PMID:21471385
- Fgd4 (FYVE, RhoGEF and PH domain containing 4): Fgd4<tm1.1Ics>/Fgd4<tm1.1Ics> PMID:23171661
- Fig4 (FIG4 phosphoinositide 5-phosphatase): Fig4<plt1>/Fig4<plt1> PMID:17572665
- Gabbr1 (gamma-aminobutyric acid type B receptor subunit 1): Gabbr1<tm1Pngl>/Gabbr1<tm1Pngl> PMID:11414794
- Gabrb3 (GABRB3, gamma-aminobutyric acid type A receptor subunit beta 3): Gabrb3<tm1Uru>/Gabrb3<tm1Uru> PMID:12475885
- Gdap1 (ganglioside-induced differentiation-associated-protein 1): Gdap1<tm1.2Geno>/Gdap1<tm1.2Geno> PMID:25860513; Gdap1<tm1.1Ics>/Gdap1<tm1.1Ics> PMID:24480485
- Gjd2 (gap junction protein, delta 2): Gjd2<tm1Mony>/Gjd2<tm1Mony> PMID:11516404
- Gria4 (glutamate receptor, ionotropic, AMPA4 (alpha 4)): Gria4<tm1.1Mony>/Gria4<tm1.1Mony> PMID:17296559
- Grid2 (glutamate receptor, ionotropic, delta 2): Grid2<tm1Mim>/Grid2<tm1Mim> PMID:15014119
- Gsg1l (GSG1-like): Gsg1l<tm1.2Tern>/Gsg1l<tm1.2Tern> PMID:32697982
- Hcn1 (hyperpolarization activated cyclic nucleotide gated potassium channel 1): Hcn1<tm2Kndl>/Hcn1<tm2Kndl> PMID:21903939
- Hcn2 (hyperpolarization-activated, cyclic nucleotide-gated K+ 2): Hcn2<tm1.2Lex>/Hcn2<tm1.2Lex> PMID:21903816
- Hcn3 (hyperpolarization-activated, cyclic nucleotide-gated K+ 3): Hcn3<tm1.1Biel>/Hcn3<tm1.1Biel> PMID:21903939
- Hspb8 (heat shock protein family B (small) member 8): Hspb8<tm1Vti>/Hspb8<tm1Vti> PMID:28780615
- Hspg2 (perlecan (heparan sulfate proteoglycan 2)): Hspg2<tm1Soni>/Hspg2<tm1Soni> PMID:22449950
- Htra2 (HtrA serine peptidase 2): Htra2<mnd2>/Htra2<mnd2> PMID:8325640
- Il6st (interleukin 6 signal transducer): Il6st<tm1Thir>/Il6st<tm1Thir> PMID:17961593
- Kalrn (kalirin, RhoGEF kinase): Kalrn<tm1.1Npl>/Kalrn<tm1.1Npl> PMID:19020030
- Kcna1 (potassium voltage-gated channel, shaker-related subfamily, member 1): Kcna1<tm1Tem>/Kcna1<tm1Tem> PMID:9581771; Kcna1<tm1Tem>/Kcna1<tm1Tem> PMID:12611922
- Kcna2 (potassium voltage-gated channel, shaker-related subfamily, member 2): Kcna2<tm1Tem>/Kcna2<tm1Tem> PMID:17634333
- Kcnab1 (potassium voltage-gated channel, shaker-related subfamily, beta member 1): Kcnab1<tm1Sva>/Kcnab1<tm1Sva> PMID:10454353
- Kcnc2 (potassium voltage gated channel, Shaw-related subfamily, member 2): Kcnc2<tm1Rudy>/Kcnc2<tm1Rudy> PMID:11124984
- Kcne3 (potassium voltage-gated channel, Isk-related subfamily, gene 3): Kcne3<tm1(KOMP)Vlcg>/Kcne3<tm1(KOMP)Vlcg> PMID:24727472
- Kcnh6 (potassium voltage-gated channel, subfamily H (eag-related), member 6): Kcnh6<em1Jkya>/Kcnh6<em1Jkya> PMID:30590050; Kcnh6<em2Jkya>/Kcnh6<em2Jkya> PMID:30590050
- Kcnj11 (potassium inwardly rectifying channel, subfamily J, member 11): Kcnj11<tm1Sse>/Kcnj11<tm1Sse> PMID:15949470
- Kcnk15 (potassium channel, subfamily K, member 15): Kcnk15<tm1(KOMP)Vlcg>/Kcnk15<tm1(KOMP)Vlcg> PMID:39553828
- Kcnk18 (potassium channel, subfamily K, member 18): Kcnk18<m1Ewis>/Kcnk18<m1Ewis> PMID:17962323
- Kcnk3 (potassium channel, subfamily K, member 3): Kcnk3<tm1.1Daba>/Kcnk3<tm1.1Daba> PMID:18094244
- Kcnk9 (potassium channel, subfamily K, member 9): Kcnk9<tm1.1Daba>/Kcnk9<tm1.1Daba> PMID:18094244
- Kcnma1 (potassium large conductance calcium-activated channel, subfamily M, alpha member 1): Kcnma1<tm1Rwa>/Kcnma1<tm1Rwa> PMID:25267913
- Kcnmb2 (potassium large conductance calcium-activated channel, subfamily M, beta member 2): Kcnmb2<tm1.2Clin>/Kcnmb2<tm1.2Clin> PMID:25267913
- Kcnmb4 (potassium large conductance calcium-activated channel, subfamily M, beta member 4): Kcnmb4<tm1Rwa>/Kcnmb4<tm1Rwa> PMID:16261134
- Kcnn2 (potassium intermediate/small conductance calcium-activated channel, subfamily N, member 2): Kcnn2<tm1.1Jpad>/Kcnn2<tm1.1Jpad> PMID:22554781
- Kcnn3 (potassium intermediate/small conductance calcium-activated channel, subfamily N, member 3): Kcnn3<tm2.2Jpad>/Kcnn3<tm2.2Jpad> PMID:22554781
- Kcnt1 (potassium channel, subfamily T, member 1): Kcnt1<tm1Dgen>/Kcnt1<tm1Dgen> PMID:35197318
- Kctd12 (potassium channel tetramerisation domain containing 12): Kctd12<tm1.1Bet>/Kctd12<tm1.1Bet> PMID:25689571
- Kit (Kit proto-oncogene receptor tyrosine kinase): Kit<W-bd>/Kit<W-bd> PMID:9438424
- Lpin1 (lipin 1): Lpin1<fld>/Lpin1<fld> PMID:18559480; Lpin1<20884>/Lpin1<20884> PMID:19793967
- Lrrk2 (leucine-rich repeat kinase 2): Lrrk2<tm1.1Shn>/Lrrk2<tm1.1Shn> PMID:19667187
- Lrrtm3 (leucine rich repeat transmembrane neuronal 3): Lrrtm3<tm1Msa>/Lrrtm3<tm1Msa> PMID:26776509
- Mbp (myelin basic protein): Mbp<jve>/Mbp<jve> PMID:25708149
- Mdga2 (MAM domain containing glycosylphosphatidylinositol anchor 2): Mdga2<Tg(Prnp-PFN1*G118V)838Kiaei>/Mdga2<+> PMID:28040732
- Mecp2 (methyl CpG binding protein 2): Mecp2<tm1.1Jae>/Y PMID:16446138
- Morc2a (microrchidia 2A): Morc2a<em1Snupy>/Morc2a<+> PMID:34695197
- Mpz (myelin protein zero): Mpz<tm3.1Wra>/Mpz<tm3.1Wra> PMID:22689911; Mpz<tm3.1Wra>/Mpz<+> PMID:22689911
- Myzap (myocardial zonula adherens protein): Myzap<tm1Norf>/Myzap<tm1Norf> PMID:26719331
- n-TRtct5 (nuclear encoded tRNA arginine 5 (anticodon TCT)): n-TRtct5<tm2.1Slac>/n-TRtct5<tm2.1Slac> PMID:32853550
- Ndrg1 (N-myc downstream regulated gene 1): Ndrg1<em1Lxli>/Ndrg1<em1Lxli> PMID:35708320
- Nefm (neurofilament, medium polypeptide): Nefm<tm1Mvr>/Nefm<tm1Mvr> PMID:14662745
- Nf2 (neurofibromin 2): Nf2<tm2Gvn>/Nf2<tm2Gvn> PMID:23455610
- Nos1ap (nitric oxide synthase 1 (neuronal) adaptor protein): Nos1ap<tm1Tsso>/Nos1ap<tm1Tsso> PMID:27170476
- Nup155 (nucleoporin 155): Nup155<Gt(RRD107)Byg>/Nup155<+> PMID:19070573
- Pacsin2 (protein kinase C and casein kinase substrate in neurons 2): Pacsin2<tm1.1Cgn>/Pacsin2<tm1.1Cgn> PMID:29107716
- Park7 (Parkinson disease (autosomal recessive, early onset) 7): Park7<tm1Shn>/Park7<tm1Shn> PMID:15721235
- Pax8 (paired box 8): Pax8<tm1Pgr>/Pax8<tm1Pgr> PMID:17376978
- Pdc (phosducin): Pdc<tm1Luhe>/Pdc<tm1Luhe> PMID:19959875
- Pde10a (phosphodiesterase 10A): Pde10a<tm1Dgen>/Pde10a<tm1Dgen> PMID:24698799
- Phf6 (PHD finger protein 6): Phf6<em1Azbi>/Y PMID:30403997
- Phyh (phytanoyl-CoA hydroxylase): Phyh<tm1Safe>/Phyh<tm1Safe> PMID:19004801
- Pmp22 (peripheral myelin protein 22): Pmp22<Tr-J>/Pmp22<+> PMID:15363066; Pmp22<tm1Ueli>/Pmp22<tm1Ueli> PMID:7581450
- Prx (periaxin): Prx<tm1Brp>/Prx<tm1Brp> PMID:10839370
- Rem2 (rad and gem related GTP binding protein 2): Rem2<tm1a(EUCOMM)Hmgu>/Rem2<tm1a(EUCOMM)Hmgu> PMID:29809135
- Rgs14 (regulator of G-protein signaling 14): Rgs14<tm1Lex>/Rgs14<tm1Lex> PMID:20837545
- Ryr2 (ryanodine receptor 2, cardiac): Ryr2<em1Swch>/Ryr2<+> PMID:33536282
- S1pr2 (sphingosine-1-phosphate receptor 2): S1pr2<tm1Ajml>/S1pr2<tm1Ajml> PMID:11553273
- Sbf2 (SET binding factor 2): Sbf2<Gt(XH212)Byg>/Sbf2<Gt(XH212)Byg> PMID:17855448
- Scn10a (sodium channel, voltage-gated, type X, alpha): Scn10a<tm1Lex>/Scn10a<tm1Lex> PMID:16857712
- Scn11a (sodium channel, voltage-gated, type XI, alpha): Scn11a<tm1.1Ikth>/Scn11a<+> PMID:24036948; Scn11a<tm1Mdba>/Scn11a<tm1Mdba> PMID:24036948; Scn11a<em1Akoi>/Scn11a<+> PMID:27224030; 2 more
- Scn1a (sodium channel, voltage-gated, type I, alpha): Scn1a<tm1Wac>/Scn1a<tm1Wac> PMID:16921370; Scn1a<tm1Wac>/Scn1a<+> PMID:16921370
- Scn1b (sodium channel, voltage-gated, type I, beta): Scn1b<tm1Isom>/Scn1b<tm1Isom> PMID:15102918; Scn1b<tm1.1Bion>/Scn1b<+> PMID:20628201
- Scn2a (sodium channel, voltage-gated, type II, alpha): Scn2a<em1Gsp>/Scn2a<+> PMID:34156984
- Scn4b (sodium channel, type IV, beta): Scn4b<tm1.2Geh>/Scn4b<tm1.2Geh> PMID:28243192
- Scn5a (sodium channel, voltage-gated, type V, alpha): Scn5a<tm1.1Iba>/Scn5a<+> PMID:30144447
- Scn8a (sodium channel, voltage-gated, type VIII, alpha): Scn8a<med>/Scn8a<med> PMID:4323310
- Scn9a (sodium channel, voltage-gated, type IX, alpha): Scn9a<tm1Dgen>/Scn9a<tm1Dgen> PMID:25188265; Scn9a<em1Wlf>/Scn9a<+> PMID:33323889; Scn9a<em1Wlf>/Scn9a<em1Wlf> PMID:33323889
- Shisa9 (shisa family member 9): Shisa9<tm1Mony>/Shisa9<tm1Mony> PMID:29343769
- Slc12a5 (solute carrier family 12, member 5): Slc12a5<tm1Tjj>/Slc12a5<tm1Tjj> PMID:11395011
- Slc16a3 (solute carrier family 16 (monocarboxylic acid transporters), member 3): Slc16a3<tm1Tac>/Slc16a3<tm1Tac> PMID:31837519
- Slc6a3 (solute carrier family 6 (neurotransmitter transporter, dopamine), member 3): Slc6a3<tm2(tTA)Xz>/Slc6a3<tm3(tetO)Xz> PMID:16950153
- Slc6a4 (solute carrier family 6 (neurotransmitter transporter, serotonin), member 4): Slc6a4<tm1Grch>/Slc6a4<tm1Grch> PMID:14625138
- Stmn2 (stathmin-like 2): Stmn2<em1Jmi>/Stmn2<em1Jmi> PMID:35767949
- Tafa4 (TAFA chemokine like family member 4): Tafa4<tm1.1Azmo>/Tafa4<tm1.1Azmo> PMID:24139797
- Tcf4 (transcription factor 4): Tcf4<em1Bdph>/? PMID:29222403
- Tnnt2 (troponin T2, cardiac): Tnnt2<tm2.1Feah>/Tnnt2<+> PMID:27936050
- Trpc5 (transient receptor potential cation channel, subfamily C, member 5): Trpc5<tm1.1Clph>/Trpc5<tm1.1Clph> PMID:31285329; Trpc5<tm1.2Mfre>/Trpc5<tm1.2Mfre> PMID:31285329
- Trpv1 (transient receptor potential cation channel, subfamily V, member 1): Trpv1<tm1Jul>/Trpv1<tm1Jul> PMID:15509739
- Tspan7 (tetraspanin 7): Tspan7<tm1Mpass>/Tspan7<tm1Mpass> PMID:28968657

Further genes annotated to more specific terms (30):
Ank3 Atp2b2 Bsn Cdh23 Chd7 Chrna9 Emx2 Eps8l2 Espn Etv1 Fgfr1 Grxcr1 hb Klhl18 Madd Mir96 Myo6 Myo7a Nfkb1 Oprm1 Otoa Otos Slc17a8 Slc26a5 Sox2
Tecta Tectb Tfap2a Thrb Whrn
